GO term: C-fiber
Species: Gallus gallus
Database: Gene Ontology annotations
Description: The axon of a dorsal root ganglion cell that are responsive to pain and temperature. C-fibers are small in diameter (0.2-1.5 um) and unmyelinated.
Identifier: GO:0044299
Synonyms: C-fibre
Parent terms: is a axon
Aspect: cellular component
Evidence codes: IEA electronic annotation

Genes annotated directly (1):
- LOC395944 (voltage-gated sodium channel SNS): located in, IEA
